presynapse organization
Homo sapiens, Gene Ontology annotations

A process that is carried out at the cellular level which results in the assembly, arrangement of constituent parts, or disassembly of a presynapse.

Identifier: GO:0099172
Synonyms: presynapse development; presynapse organisation
Parent terms: is a cellular component organization; part of synapse organization
Child terms with annotated genes: terminal button organization (3); presynapse assembly (21); presynaptic cytoskeleton organization (7)
Aspect: biological process
Evidence codes: IEA electronic annotation; ISS sequence or structural similarity

Genes annotated directly (3):
- C5AR1 (complement C5a receptor 1): involved in, ISS (occurs in hippocampal formation); IEA
- PCLO (piccolo presynaptic cytomatrix protein): involved in, IEA
- PPFIA2 (PPFI scaffold protein A2): involved in, IEA

Further genes annotated to more specific terms (27):
BSN, CADM1, CAP2, CHD4, CLASP2, CNTN5, DAAM1, DVL1, EFNB2, FZD1, IL1RAPL1, LRP4, NLGN1, NLGN2, NLGN3, NLGN4X, NLGN4Y, NRXN1, PCDH17, PFN2, PLS3, PTEN, PTPRD, TLN2, WNT3A,
WNT5A, WNT7A
